Organism: Homo sapiens
Source: Harmonizome dataset GO Biological Process Annotations 2015
Set type: biological process

Genes (9):
ACE2, CD209, CD81, CLEC4M, GAS6, HSP90AB1, ICAM1, LRRC15, NECTIN2

Gene set: virion attachment to host cell
The process by which a virion protein binds to molecules on the host cellular surface or host cell surface projection. (Gene Ontology, GO_0019062)
Link: http://amigo.geneontology.org/amigo/term/GO:0019062
